# glucosidase II complex

Organism: Danio rerio
Source: Gene Ontology annotations
Aspect: cellular component
Evidence codes: IBA biological aspect of ancestor

A heterodimeric complex that catalyzes the trimming of glucose residues from N-linked core glycans on newly synthesized glycoproteins.

Genes annotated directly (2):
- ganabb (glucosidase II alpha subunit b): part of, IBA
- prkcsh (PRKCSH beta subunit of glucosidase II): part of, IBA

Identifier: GO:0017177
Parent terms: is a endoplasmic reticulum protein-containing complex; is a glucosidase complex
